GOBP_REGULATION_OF_TRANSCRIPTION_BY_GLUCOSE
Mus musculus, MSigDB 2026.2.Mm, GO biological process

regulation of transcription by glucose

Exact source: GO:0046015

Members (5):
- Sirt1 (sirtuin 1)
- Kpna2 (karyopherin subunit alpha 2)
- Suv39h1 (suppressor of variegation 3-9 1)
- Srf (serum response factor)
- Rrp8 (ribosomal RNA processing 8)
